TGA6 (AT3G12250) (part 1 of 4)
Arabidopsis thaliana, AGRIS AtRegNet

DAP-seq targets, PMID 27203113 (10159):
4CL1, 4CL2, 4CL3, 4CL5, 4CL8, 5PTASE11, 5PTase12, AACT1, AAE1, AAE11, AAE14, AAE16, AAE2, AAE3, AAE5, AAE7, AAH, AAO2, AAP6, AAP7, AAT, ABA3, ABA4, ABC4, ABCA1,
ABCA10, ABCA12, ABCA3, ABCA4, ABCA5, ABCA6, ABCA7, ABCB12, ABCB14, ABCB15, ABCB16, ABCB17, ABCB18, ABCB19, ABCB21, ABCB28, ABCB3, ABCB6, ABCB7, ABCB9, ABCC1, ABCC12, ABCC13, ABCC14, ABCC2,
ABCC3, ABCC4, ABCC5, ABCC8, ABCE1, ABCE2, ABCF1, ABCF2, ABCG1, ABCG11, ABCG12, ABCG14, ABCG15, ABCG17, ABCG19, ABCG22, ABCG23, ABCG25, ABCG26, ABCG29, ABCG31, ABCG32, ABCG34, ABCG35, ABCG37,
ABCG38, ABCG39, ABCG4, ABCG40, ABCG41, ABCG43, ABCG6, ABCG8, ABCI10, ABCI14, ABCI15, ABCI17, ABCI18, ABCI19, ABCI21, ABF3, ABF4, ABH1, ABI3, ABI5, ABIL1, ABO3, ABO5, ABO6, ABP1,
ABR1, ABS2, ACA10, ACA11, ACA2, ACA5, ACA8, ACA9, ACAT2, ACC2, ACD2, ACD6, ACDO1, ACHT5, ACI1, ACL, ACL5, ACLA-3, ACLB-2, ACO1, ACO3, ACOS5, ACR1, ACR10, ACR12,
ACR5, ACR6, ACR7, ACS, ACS2, ACS5, ACS6, ACS7, ACS9, ACT1, ACT11, ACT12, ACT3, ACT4, ACT7, ACX2, ACX3, ACX4, ADAP, ADC2, ADF5, ADF9, ADG1, ADK, ADPG1,
ADR1, ADR1-L3, ADS1, ADT4, ADT5, AER, AFB5, AFH14, AFO, AFP3, AFR, AG, AGAL2, AGB1, AGC1.5, AGC2-1, AGD1, AGD6, AGF2, AGL103, AGL13, AGL20, AGL26, AGL33, AGL39,
AGL46, AGL49, AGL53, AGL55, AGL67, AGL76, AGL77, AGL79, AGL8, AGL89, AGL93, AGL94, AGL95, AGO1, AGO2, AGO3, AGO4, AGO5, AGO6, AGP10, AGP16, AGP17, AGP18, AGP19, AGP20,
AGP21, AGP25, AGP27, AGP31, AGP40, AGP5, AGT2, AGT3, AHA10, AHG1, AHL1, AHL18, AHL19, AHL20, AHL22, AIB, AIG2L, AIL6, AIL7, AILP1, AIP3, AIR12, AIRP2, AK-HSDH I, AKN2,
AKR4C10, AL3, AL5, ALA1, ALA3, AlaAT1, ALB1, ALB3, ALD1, ALDH10A8, ALDH10A9, ALDH22A1, ALDH2C4, ALDH3F1, ALDH3H1, ALDH5F1, ALDH7B4, ALF4, ALG3, ALL1, ALMT1, ALMT9, ALP, ALPHA DOX2, alpha-ADR,
ALPHA-VPE, ALS3, AMI1, AMP1, AMR1, AMSH1, AMT1;2, AMT1;3, AMT1;4, AMT1;5, AMY1, AMY2, AMY3, AN, ANAC087, ANK, ANK1, ANNAT2, ANNAT7, ANT, ANT1, ANTR2, ANX2, AOC3, AOP1,
AOP3, AOX1A, AOX1B, AOX1C, AOX2, AP2, AP3, AP4.3A, APA1, APC11, APE1, APG10, APG12B, APG5, APG8A, APK1A, APK2A, APK2B, APPR6, APR1, APR3, APRL5, APRL7, APRR2, APS1,
APS3, APT2, APTX, APX1, APY1, AR401, ARA1, ARA12, ARA4, ARAC1, ARAD1, ARAD2, ARC5, ARD3, ARF10, ARF11, ARF14, ARF19, ARF1A1C, ARF20, ARF6, ARF9, ARG1, ARGAH1, ARGOS,
ARI11, ARI13, ARI3, ARI5, ARI6, ARI8, ARIA, ARK3, ARL, ARO2, ARP, ARP5, ARP7, ARP8, ARPC1B, arpc2b, ARR11, ARR4, ARR7, ARR9, AS1, ASB1, ASE1, ASG3, ASIL2,
ASL15, ASL5, ASL9, ASML2, ASN1, ASP3, ASP5, ASPG1, ASPGB1, AST91, ASY1, ASY2, ASY3, AT-HF, AT-HSFA5, AT-HSFB2B, AT-IE, AT1G01180, AT1G01225, AT1G01230, AT1G01240, AT1G01250, AT1G01260, AT1G01320, AT1G01400,
AT1G01453, AT1G01490, AT1G01500, AT1G01540, AT1G01570, AT1G01710, AT1G01725, AT1G01730, AT1G01800, AT1G01890, AT1G01920, AT1G01980, AT1G01990, AT1G02020, AT1G02040, AT1G02070, AT1G02110, AT1G02150, AT1G02190, AT1G02210, AT1G02360, AT1G02391, AT1G02540, AT1G02550, AT1G02660,
AT1G02670, AT1G02681, AT1G02700, AT1G02810, AT1G02990, AT1G03030, AT1G03050, AT1G03100, AT1G03140, AT1G03220, AT1G03230, AT1G03250, AT1G03270, AT1G03320, AT1G03340, AT1G03440, AT1G03495, AT1G03515, AT1G03520, AT1G03670, AT1G03700, AT1G03730, AT1G03743, AT1G03830, AT1G03890,
AT1G03910, AT1G03920, AT1G03940, AT1G03990, AT1G04000, AT1G04040, AT1G04140, AT1G04171, AT1G04210, AT1G04230, AT1G04290, AT1G04350, AT1G04360, AT1G04420, AT1G04457, AT1G04470, AT1G04480, AT1G04490, AT1G04501, AT1G04560, AT1G04650, AT1G04680, AT1G04684, AT1G04700, AT1G04800,
AT1G04830, AT1G04850, AT1G04910, AT1G04970, AT1G04985, AT1G04990, AT1G05020, AT1G05040, AT1G05061, AT1G05080, AT1G05120, AT1G05270, AT1G05291, AT1G05310, AT1G05340, AT1G05350, AT1G05370, AT1G05450, AT1G05510, AT1G05540, AT1G05575, AT1G05650, AT1G05660, AT1G05710, AT1G05785,
AT1G05805, AT1G05840, AT1G05860, AT1G05910, AT1G05920, AT1G06010, AT1G06020, AT1G06030, AT1G06070, AT1G06135, AT1G06137, AT1G06148, AT1G06240, AT1G06250, AT1G06265, AT1G06270, AT1G06360, AT1G06450, AT1G06470, AT1G06500, AT1G06610, AT1G06710, AT1G06720, AT1G06760, AT1G06860,
AT1G06900, AT1G07030, AT1G07040, AT1G07080, AT1G07100, AT1G07210, AT1G07220, AT1G07280, AT1G07480, AT1G07500, AT1G07550, AT1G07560, AT1G07650, AT1G07728, AT1G07820, AT1G07870, AT1G07920, AT1G07940, AT1G07985, AT1G07990, AT1G08005, AT1G08120, AT1G08210, AT1G08230, AT1G08400,
AT1G08440, AT1G08592, AT1G08670, AT1G08735, AT1G08750, AT1G08890, AT1G08900, AT1G08940, AT1G08950, AT1G09010, AT1G09160, AT1G09200, AT1G09290, AT1G09310, AT1G09390, AT1G09421, AT1G09460, AT1G09483, AT1G09500, AT1G09510, AT1G09520, AT1G09550, AT1G09575, AT1G09580, AT1G09640,
AT1G09650, AT1G09660, AT1G09665, AT1G09710, AT1G09730, AT1G09750, AT1G09800, AT1G09820, AT1G09920, AT1G09980, AT1G10020, AT1G10090, AT1G10095, AT1G10150, AT1G10180, AT1G10300, AT1G10340, AT1G10350, AT1G10380, AT1G10385, AT1G10400, AT1G10610, AT1G10640, AT1G10657, AT1G10690,
AT1G10750, AT1G10800, AT1G10810, AT1G10820, AT1G10900, AT1G11020, AT1G11040, AT1G11090, AT1G11100, AT1G11120, AT1G11145, AT1G11210, AT1G11220, AT1G11230, AT1G11320, AT1G11370, AT1G11410, AT1G11440, AT1G11480, AT1G11482, AT1G11590, AT1G11592, AT1G11608, AT1G11620, AT1G11670,
AT1G11700, AT1G11710, AT1G11740, AT1G11770, AT1G11800, AT1G11880, AT1G11920, AT1G11990, AT1G12030, AT1G12050, AT1G12064, AT1G12080, AT1G12244, AT1G12250, AT1G12340, AT1G12423, AT1G12440, AT1G12450, AT1G12451, AT1G12500, AT1G12510, AT1G12600, AT1G12660, AT1G12663, AT1G12667,
AT1G12720, AT1G12760, AT1G12810, AT1G12830, AT1G12870, AT1G12938, AT1G12990, AT1G13160, AT1G13230, AT1G13340, AT1G13350, AT1G13370, AT1G13390, AT1G13410, AT1G13470, AT1G13605, AT1G13609, AT1G13640, AT1G13720, AT1G13780, AT1G13930, AT1G13970, AT1G13990, AT1G14120, AT1G14130,
AT1G14170, AT1G14200, AT1G14250, AT1G14300, AT1G14330, AT1G14430, AT1G14460, AT1G14490, AT1G14518, AT1G14550, AT1G14590, AT1G14600, AT1G14630, AT1G14640, AT1G14686, AT1G14755, AT1G14910, AT1G14930, AT1G14940, AT1G14950, AT1G14960, AT1G15002, AT1G15045, AT1G15060, AT1G15090,
AT1G15120, AT1G15130, AT1G15240, AT1G15260, AT1G15280, AT1G15540, AT1G15560, AT1G15590, AT1G15630, AT1G15650, AT1G15670, AT1G15740, AT1G15770, AT1G15772, AT1G15800, AT1G15825, AT1G15840, AT1G15890, AT1G15920, AT1G16250, AT1G16310, AT1G16430, AT1G16445, AT1G16500, AT1G16510,
AT1G16515, AT1G16520, AT1G16560, AT1G16570, AT1G16670, AT1G16705, AT1G16750, AT1G16760, AT1G16770, AT1G16800, AT1G16820, AT1G16830, AT1G16870, AT1G16940, AT1G17030, AT1G17130, AT1G17147, AT1G17200, AT1G17230, AT1G17310, AT1G17340, AT1G17345, AT1G17360, AT1G17400, AT1G17410,
AT1G17450, AT1G17495, AT1G17500, AT1G17540, AT1G17570, AT1G17600, AT1G17615, AT1G17620, AT1G17680, AT1G17820, AT1G17860, AT1G17940, AT1G17970, AT1G18120, AT1G18130, AT1G18210, AT1G18230, AT1G18265, AT1G18270, AT1G18280, AT1G18310, AT1G18335, AT1G18360, AT1G18390, AT1G18410,
AT1G18420, AT1G18460, AT1G18485, AT1G18486, AT1G18610, AT1G18680, AT1G18773, AT1G18780, AT1G18871, AT1G18900, AT1G18910, AT1G18950, AT1G19000, AT1G19030, AT1G19040, AT1G19110, AT1G19115, AT1G19190, AT1G19210, AT1G19230, AT1G19240, AT1G19310, AT1G19320, AT1G19330, AT1G19390,
AT1G19530, AT1G19540, AT1G19620, AT1G19650, AT1G19660, AT1G19680, AT1G19690, AT1G19715, AT1G19840, AT1G19860, AT1G19960, AT1G20030, AT1G20060, AT1G20070, AT1G20132, AT1G20135, AT1G20150, AT1G20300, AT1G20310, AT1G20360, AT1G20370, AT1G20390, AT1G20430, AT1G20460, AT1G20480,
AT1G20490, AT1G20500, AT1G20570, AT1G20720, AT1G20795, AT1G20800, AT1G20880, AT1G20890, AT1G20967, AT1G20970, AT1G20990, AT1G21000, AT1G21065, AT1G21070, AT1G21080, AT1G21140, AT1G21290, AT1G21320, AT1G21326, AT1G21350, AT1G21380, AT1G21395, AT1G21420, AT1G21475, AT1G21490,
AT1G21510, AT1G21560, AT1G21590, AT1G21651, AT1G21670, AT1G21680, AT1G21722, AT1G21738, AT1G21800, AT1G21810, AT1G21830, AT1G21920, AT1G21975, AT1G22010, AT1G22040, AT1G22065, AT1G22080, AT1G22110, AT1G22120, AT1G22170, AT1G22180, AT1G22190, AT1G22230, AT1G22330, AT1G22350,
AT1G22403, AT1G22440, AT1G22490, AT1G22570, AT1G22600, AT1G22610, AT1G22730, AT1G22750, AT1G22767, AT1G22810, AT1G22860, AT1G22870, AT1G22882, AT1G22900, AT1G22930, AT1G22950, AT1G22970, AT1G23000, AT1G23037, AT1G23040, AT1G23052, AT1G23070, AT1G23074, AT1G23100, AT1G23160,
AT1G23170, AT1G23201, AT1G23205, AT1G23230, AT1G23240, AT1G23390, AT1G23440, AT1G23700, AT1G23710, AT1G23724, AT1G23890, AT1G23910, AT1G23970, AT1G23980, AT1G24060, AT1G24068, AT1G24110, AT1G24130, AT1G24140, AT1G24230, AT1G24256, AT1G24290, AT1G24430, AT1G24530, AT1G24580,
AT1G24735, AT1G25390, AT1G25400, AT1G25422, AT1G25480, AT1G25530, AT1G25550, AT1G25570, AT1G25886, AT1G26090, AT1G26130, AT1G26180, AT1G26190, AT1G26200, AT1G26270, AT1G26290, AT1G26330, AT1G26390, AT1G26400, AT1G26410, AT1G26450, AT1G26460, AT1G26640, AT1G26660, AT1G26665,
AT1G26680, AT1G26750, AT1G26762, AT1G26773, AT1G26790, AT1G26795, AT1G26800, AT1G26880, AT1G26890, AT1G26900, AT1G26970, AT1G26976, AT1G27000, AT1G27050, AT1G27060, AT1G27090, AT1G27100, AT1G27150, AT1G27160, AT1G27170, AT1G27240, AT1G27285, AT1G27290, AT1G27420, AT1G27461,
AT1G27620, AT1G27640, AT1G27660, AT1G27690, AT1G27850, AT1G27860, AT1G27890, AT1G27921, AT1G27930, AT1G27990, AT1G28070, AT1G28080, AT1G28090, AT1G28100, AT1G28135, AT1G28250, AT1G28310, AT1G28610, AT1G28650, AT1G28680, AT1G28700, AT1G28720, AT1G29020, AT1G29040, AT1G29041,
AT1G29060, AT1G29100, AT1G29120, AT1G29180, AT1G29195, AT1G29210, AT1G29240, AT1G29250, AT1G29270, AT1G29320, AT1G29360, AT1G29560, AT1G29640, AT1G29660, AT1G29670, AT1G29680, AT1G29720, AT1G29760, AT1G29800, AT1G29870, AT1G30020, AT1G30050, AT1G30070, AT1G30080, AT1G30090,
AT1G30160, AT1G30170, AT1G30180, AT1G30190, AT1G30250, AT1G30280, AT1G30282, AT1G30390, AT1G30430, AT1G30473, AT1G30475, AT1G30515, AT1G30580, AT1G30590, AT1G30640, AT1G30700, AT1G30710, AT1G30730, AT1G30740, AT1G30760, AT1G30784, AT1G30820, AT1G30860, AT1G30870, AT1G30921,
AT1G30930, AT1G31030, AT1G31100, AT1G31150, AT1G31175, AT1G31220, AT1G31240, AT1G31245, AT1G31300, AT1G31310, AT1G31319, AT1G31355, AT1G31390, AT1G31400, AT1G31485, AT1G31550, AT1G31670, AT1G31690, AT1G31760, AT1G31780, AT1G31790, AT1G31983, AT1G31990, AT1G32030, AT1G32160,
AT1G32172, AT1G32225, AT1G32390, AT1G32430, AT1G32460, AT1G32530, AT1G32570, AT1G32600, AT1G32710, AT1G32740, AT1G32780, AT1G32880, AT1G32890, AT1G32910, AT1G32970, AT1G32975, AT1G32980, AT1G33055, AT1G33102, AT1G33180, AT1G33330, AT1G33360, AT1G33420, AT1G33430, AT1G33450,
AT1G33460, AT1G33550, AT1G33670, AT1G33750, AT1G33760, AT1G33785, AT1G33817, AT1G33820, AT1G33860, AT1G33890, AT1G33950, AT1G33970, AT1G34010, AT1G34030, AT1G34040, AT1G34042, AT1G34044, AT1G34050, AT1G34095, AT1G34100, AT1G34220, AT1G34250, AT1G34280, AT1G34320, AT1G34330,
AT1G34360, AT1G34420, AT1G34500, AT1G34545, AT1G34580, AT1G34590, AT1G35115, AT1G35180, AT1G35181, AT1G35183, AT1G35200, AT1G35210, AT1G35220, AT1G35242, AT1G35250, AT1G35320, AT1G35333, AT1G35350, AT1G35365, AT1G35380, AT1G35400, AT1G35410, AT1G35420, AT1G35465, AT1G35537,
AT1G35647, AT1G35690, AT1G35735, AT1G35740, AT1G35840, AT1G35890, AT1G35930, AT1G35940, AT1G35960, AT1G35980, AT1G35995, AT1G36010, AT1G36095, AT1G36105, AT1G36150, AT1G36185, AT1G36200, AT1G36225, AT1G36230, AT1G36240, AT1G36330, AT1G36360, AT1G36530, AT1G36620, AT1G36675,
AT1G36720, AT1G36756, AT1G36850, AT1G36880, AT1G36890, AT1G36925, AT1G36942, AT1G37020, AT1G37030, AT1G37100, AT1G37113, AT1G37120, AT1G37999, AT1G38140, AT1G38149, AT1G38185, AT1G40101, AT1G41760, AT1G42200, AT1G42220, AT1G42300, AT1G42430, AT1G42480, AT1G42490, AT1G42510,
AT1G42520, AT1G42530, AT1G42590, AT1G42620, AT1G42698, AT1G42700, AT1G42705, AT1G42710, AT1G42740, AT1G42816, AT1G42852, AT1G42980, AT1G43030, AT1G43070, AT1G43120, AT1G43171, AT1G43270, AT1G43320, AT1G43330, AT1G43502, AT1G43570, AT1G43580, AT1G43630, AT1G43667, AT1G43725,
AT1G43775, AT1G43810, AT1G43820, AT1G43835, AT1G43860, AT1G43883, AT1G43886, AT1G43897, AT1G43940, AT1G43997, AT1G44000, AT1G44020, AT1G44045, AT1G44050, AT1G44120, AT1G44160, AT1G44180, AT1G44286, AT1G44478, AT1G44542, AT1G44608, AT1G44740, AT1G44760, AT1G44770, AT1G44830,
AT1G44920, AT1G44940, AT1G44941, AT1G44960, AT1G44990, AT1G45020, AT1G45063, AT1G45150, AT1G45160, AT1G45207, AT1G45211, AT1G45243, AT1G45760, AT1G46552, AT1G46554, AT1G47300, AT1G47317, AT1G47350, AT1G47395, AT1G47405, AT1G47410, AT1G47470, AT1G47485, AT1G47495, AT1G47530,
AT1G47595, AT1G47610, AT1G47655, AT1G47660, AT1G47670, AT1G47765, AT1G47786, AT1G47860, AT1G47880, AT1G47920, AT1G47946, AT1G47950, AT1G47970, AT1G48080, AT1G48090, AT1G48100, AT1G48120, AT1G48190, AT1G48210, AT1G48220, AT1G48250, AT1G48330, AT1G48400, AT1G48405, AT1G48490,
AT1G48510, AT1G48540, AT1G48560, AT1G48580, AT1G48590, AT1G48598, AT1G48610, AT1G48700, AT1G48730, AT1G48750, AT1G48780, AT1G48800, AT1G48820, AT1G48912, AT1G48953, AT1G48960, AT1G49032, AT1G49200, AT1G49260, AT1G49330, AT1G49405, AT1G49450, AT1G49470, AT1G49500, AT1G49580,
AT1G49590, AT1G49610, AT1G49640, AT1G49790, AT1G49840, AT1G49850, AT1G49900, AT1G49920, AT1G49960, AT1G49990, AT1G50020, AT1G50130, AT1G50180, AT1G50270, AT1G50380, AT1G50400, AT1G50450, AT1G50470, AT1G50580, AT1G50590, AT1G50630, AT1G50650, AT1G50732, AT1G50740, AT1G50750,
AT1G50760, AT1G50770, AT1G50800, AT1G50920, AT1G50930, AT1G50950, AT1G50970, AT1G51090, AT1G51120, AT1G51175, AT1G51210, AT1G51330, AT1G51350, AT1G51355, AT1G51410, AT1G51480, AT1G51540, AT1G51560, AT1G51610, AT1G51645, AT1G51730, AT1G51790, AT1G51805, AT1G51830, AT1G51860,
AT1G51890, AT1G51910, AT1G52000, AT1G52050, AT1G52090, AT1G52100, AT1G52210, AT1G52320, AT1G52325, AT1G52330, AT1G52342, AT1G52360, AT1G52370, AT1G52415, AT1G52590, AT1G52610, AT1G52695, AT1G52696, AT1G52720, AT1G52780, AT1G52820, AT1G52825, AT1G52942, AT1G52960, AT1G53010,
AT1G53025, AT1G53040, AT1G53120, AT1G53163, AT1G53200, AT1G53233, AT1G53340, AT1G53360, AT1G53370, AT1G53400, AT1G53410, AT1G53540, AT1G53550, AT1G53610, AT1G53620, AT1G53640, AT1G53645, AT1G53660, AT1G53780, AT1G53800, AT1G53930, AT1G54095, AT1G54120, AT1G54200, AT1G54230,
AT1G54240, AT1G54280, AT1G54310, AT1G54430, AT1G54440, AT1G54600, AT1G54700, AT1G54740, AT1G54870, AT1G54920, AT1G54950, AT1G54955, AT1G55040, AT1G55090, AT1G55100, AT1G55210, AT1G55220, AT1G55221, AT1G55260, AT1G55290, AT1G55340, AT1G55380, AT1G55390, AT1G55410, AT1G55430,
AT1G55440, AT1G55525, AT1G55550, AT1G55590, AT1G55660, AT1G55700, AT1G55820, AT1G55830, AT1G55915, AT1G56030, AT1G56060, AT1G56080, AT1G56090, AT1G56120, AT1G56130, AT1G56145, AT1G56210, AT1G56220, AT1G56242, AT1G56270, AT1G56380, AT1G56390, AT1G56423, AT1G56540, AT1G56555,
AT1G56710, AT1G57570, AT1G57590, AT1G57620, AT1G57835, AT1G57850, AT1G58007, AT1G58040, AT1G58050, AT1G58120, AT1G58122, AT1G58230, AT1G58235, AT1G58248, AT1G58265, AT1G58280, AT1G58310, AT1G58390, AT1G58420, AT1G58460, AT1G58561, AT1G58590, AT1G59740, AT1G59790, AT1G59800,
AT1G59885, AT1G59970, AT1G60010, AT1G60020, AT1G60060, AT1G60070, AT1G60095, AT1G60120, AT1G60130, AT1G60200, AT1G60230, AT1G60290, AT1G60310, AT1G60330, AT1G60370, AT1G60380, AT1G60545, AT1G60670, AT1G60680, AT1G60700, AT1G60730, AT1G60890, AT1G60990, AT1G61160, AT1G61200,
AT1G61230, AT1G61260, AT1G61330, AT1G61370, AT1G61400, AT1G61440, AT1G61475, AT1G61490, AT1G61500, AT1G61590, AT1G61620, AT1G61660, AT1G61667, AT1G61690, AT1G61710, AT1G61740, AT1G61830, AT1G61880, AT1G61890, AT1G61920, AT1G61930, AT1G61970, AT1G62030, AT1G62070, AT1G62090,
AT1G62181, AT1G62270, AT1G62310, AT1G62370, AT1G62410, AT1G62420, AT1G62422, AT1G62450, AT1G62480, AT1G62520, AT1G62630, AT1G62660, AT1G62680, AT1G62760, AT1G62770, AT1G62790, AT1G62835, AT1G62850, AT1G62870, AT1G62886, AT1G62935, AT1G62970, AT1G62975, AT1G63110, AT1G63206,
AT1G63230, AT1G63240, AT1G63290, AT1G63295, AT1G63300, AT1G63360, AT1G63480, AT1G63490, AT1G63560, AT1G63750, AT1G63820, AT1G63835, AT1G63850, AT1G63860, AT1G63950, AT1G63980, AT1G64020, AT1G64035, AT1G64050, AT1G64130, AT1G64255, AT1G64260, AT1G64270, AT1G64340, AT1G64370,
AT1G64380, AT1G64405, AT1G64500, AT1G64530, AT1G64540, AT1G64560, AT1G64572, AT1G64600, AT1G64620, AT1G64625, AT1G64760, AT1G64830, AT1G64870, AT1G64920, AT1G65032, AT1G65050, AT1G65090, AT1G65130, AT1G65140, AT1G65220, AT1G65250, AT1G65280, AT1G65385, AT1G65481, AT1G65483,
AT1G65485, AT1G65486, AT1G65720, AT1G65810, AT1G65845, AT1G65920, AT1G65950, AT1G66020, AT1G66110, AT1G66130, AT1G66180, AT1G66190, AT1G66210, AT1G66235, AT1G66260, AT1G66290, AT1G66345, AT1G66360, AT1G66450, AT1G66475, AT1G66480, AT1G66530, AT1G66553, AT1G66620, AT1G66630,
AT1G66790, AT1G66810, AT1G66850, AT1G66860, AT1G66900, AT1G66910, AT1G67020, AT1G67105, AT1G67120, AT1G67238, AT1G67240, AT1G67250, AT1G67280, AT1G67300, AT1G67328, AT1G67340, AT1G67360, AT1G67400, AT1G67430, AT1G67450, AT1G67510, AT1G67570, AT1G67680, AT1G67750, AT1G67760,
AT1G67820, AT1G67855, AT1G67875, AT1G67900, AT1G67920, AT1G67930, AT1G67950, AT1G68070, AT1G68140, AT1G68180, AT1G68200, AT1G68220, AT1G68230, AT1G68285, AT1G68300, AT1G68330, AT1G68360, AT1G68380, AT1G68390, AT1G68430, AT1G68440, AT1G68470, AT1G68500, AT1G68526, AT1G68552,
AT1G68568, AT1G68570, AT1G68620, AT1G68630, AT1G68670, AT1G68700, AT1G68710, AT1G68810, AT1G68820, AT1G68845, AT1G68850, AT1G68860, AT1G68875, AT1G68905, AT1G68920, AT1G68930, AT1G68940, AT1G69020, AT1G69030, AT1G69060, AT1G69070, AT1G69110, AT1G69140, AT1G69150, AT1G69170,
AT1G69250, AT1G69350, AT1G69460, AT1G69470, AT1G69485, AT1G69543, AT1G69550, AT1G69570, AT1G69590, AT1G69610, AT1G69680, AT1G69710, AT1G69800, AT1G69828, AT1G69890, AT1G69900, AT1G69910, AT1G69950, AT1G69990, AT1G70010, AT1G70030, AT1G70080, AT1G70100, AT1G70200, AT1G70209,
AT1G70250, AT1G70280, AT1G70350, AT1G70380, AT1G70390, AT1G70420, AT1G70430, AT1G70518, AT1G70630, AT1G70640, AT1G70720, AT1G70740, AT1G70770, AT1G70780, AT1G70782, AT1G70820, AT1G70880, AT1G70900, AT1G70949, AT1G70960, AT1G71070, AT1G71180, AT1G71250, AT1G71360, AT1G71410,
AT1G71520, AT1G71690, AT1G71710, AT1G71840, AT1G71870, AT1G71970, AT1G72010, AT1G72090, AT1G72100, AT1G72120, AT1G72125, AT1G72130, AT1G72175, AT1G72200, AT1G72210, AT1G72230, AT1G72250, AT1G72290, AT1G72350, AT1G72390, AT1G72410, AT1G72416, AT1G72430, AT1G72490, AT1G72510,
AT1G72530, AT1G72550, AT1G72570, AT1G72640, AT1G72690, AT1G72700, AT1G72730, AT1G72780, AT1G72800, AT1G72810, AT1G72820, AT1G72852, AT1G72855, AT1G73050, AT1G73110, AT1G73130, AT1G73160, AT1G73170, AT1G73210, AT1G73350, AT1G73390, AT1G73430, AT1G73440, AT1G73470, AT1G73480,
AT1G73510, AT1G73560, AT1G73570, AT1G73600, AT1G73602, AT1G73620, AT1G73630, AT1G73710, AT1G73760, AT1G73770, AT1G73810, AT1G73850, AT1G73860, AT1G73875, AT1G73885, AT1G73950, AT1G73970, AT1G74140, AT1G74240, AT1G74250, AT1G74330, AT1G74360, AT1G74400, AT1G74440, AT1G74460,
AT1G74580, AT1G74620, AT1G74640, AT1G74730, AT1G74820, AT1G74830, AT1G74860, AT1G74875, AT1G75000, AT1G75060, AT1G75070, AT1G75140, AT1G75160, AT1G75163, AT1G75200, AT1G75370, AT1G75388, AT1G75420, AT1G75490, AT1G75510, AT1G75580, AT1G75590, AT1G75600, AT1G75610, AT1G75640,
AT1G75710, AT1G75730, AT1G75740, AT1G75760, AT1G75810, AT1G75870, AT1G75880, AT1G75890, AT1G75900, AT1G75960, AT1G76010, AT1G76070, AT1G76110, AT1G76170, AT1G76185, AT1G76210, AT1G76240, AT1G76250, AT1G76290, AT1G76360, AT1G76400, AT1G76405, AT1G76460, AT1G76480, AT1G76510,
AT1G76520, AT1G76590, AT1G76600, AT1G76720, AT1G76800, AT1G76820, AT1G76920, AT1G76954, AT1G76965, AT1G76980, AT1G77040, AT1G77100, AT1G77122, AT1G77145, AT1G77150, AT1G77170, AT1G77200, AT1G77220, AT1G77280, AT1G77290, AT1G77340, AT1G77405, AT1G77480, AT1G77500, AT1G77600,
AT1G77610, AT1G77640, AT1G77655, AT1G77682, AT1G77730, AT1G77750, AT1G77770, AT1G77780, AT1G77810, AT1G77855, AT1G77880, AT1G77890, AT1G77910, AT1G77932, AT1G77940, AT1G77960, AT1G78010, AT1G78020, AT1G78060, AT1G78070, AT1G78095, AT1G78110, AT1G78150, AT1G78170, AT1G78230,
AT1G78250, AT1G78260, AT1G78280, AT1G78410, AT1G78450, AT1G78620, AT1G78640, AT1G78840, AT1G78865, AT1G78910, AT1G78915, AT1G78990, AT1G78995, AT1G79070, AT1G79160, AT1G79170, AT1G79420, AT1G79470, AT1G79480, AT1G79520, AT1G79630, AT1G79710, AT1G79720, AT1G79890, AT1G79915,
AT1G80020, AT1G80030, AT1G80120, AT1G80133, AT1G80230, AT1G80290, AT1G80320, AT1G80440, AT1G80500, AT1G80530, AT1G80540, AT1G80550, AT1G80555, AT1G80580, AT1G80610, AT1G80630, AT1G80720, AT1G80780, AT1G80810, AT1G80850, AT1G80910, AT1G80960, AT1G80970, AT2G01010, AT2G01023,
AT2G01080, AT2G01275, AT2G01300, AT2G01310, AT2G01330, AT2G01410, AT2G01540, AT2G01550, AT2G01610, AT2G01640, AT2G01680, AT2G01810, AT2G01913, AT2G01990, AT2G02050, AT2G02148, AT2G02190, AT2G02400, AT2G02440, AT2G02490, AT2G02520, AT2G02550, AT2G02610, AT2G02620, AT2G02630,
AT2G02650, AT2G02670, AT2G02680, AT2G02770, AT2G02830, AT2G02890, AT2G03000, AT2G03240, AT2G03250, AT2G03260, AT2G03270, AT2G03300, AT2G03350, AT2G03380, AT2G03410, AT2G03650, AT2G03690, AT2G03700, AT2G03740, AT2G03750, AT2G03937, AT2G03940, AT2G04047, AT2G04066, AT2G04070,
AT2G04110, AT2G04150, AT2G04180, AT2G04200, AT2G04300, AT2G04360, AT2G04395, AT2G04420, AT2G04480, AT2G04500, AT2G04540, AT2G04590, AT2G04680, AT2G04740, AT2G04795, AT2G04820, AT2G04840, AT2G04845, AT2G04852, AT2G04870, AT2G04900, AT2G04920, AT2G04930, AT2G04990, AT2G05025,
AT2G05040, AT2G05050, AT2G05060, AT2G05110, AT2G05115, AT2G05150, AT2G05310, AT2G05360, AT2G05518, AT2G05530, AT2G05600, AT2G05640, AT2G05670, AT2G05680, AT2G05690, AT2G05760, AT2G05770, AT2G05790, AT2G05800, AT2G05803, AT2G05920, AT2G05930, AT2G05980, AT2G06045, AT2G06070,
AT2G06180, AT2G06230, AT2G06500, AT2G06540, AT2G06660, AT2G06710, AT2G06775, AT2G06820, AT2G06822, AT2G06830, AT2G06840, AT2G06880, AT2G06914, AT2G06950, AT2G07000, AT2G07020, AT2G07042, AT2G07150, AT2G07180, AT2G07190, AT2G07200, AT2G07230, AT2G07360, AT2G07395, AT2G07505,
AT2G07520, AT2G07550, AT2G07590, AT2G07650, AT2G07703, AT2G07788, AT2G07811, AT2G07880, AT2G08986, AT2G09388, AT2G09589, AT2G09800, AT2G09820, AT2G09850, AT2G09970, AT2G10040, AT2G10240, AT2G10260, AT2G10300, AT2G10320, AT2G10330, AT2G10450, AT2G10510, AT2G10530, AT2G10537,
AT2G10540, AT2G10589, AT2G10720, AT2G10760, AT2G10802, AT2G10940, AT2G10950, AT2G10980, AT2G10990, AT2G11005, AT2G11100, AT2G11140, AT2G11170, AT2G11220, AT2G11235, AT2G11290, AT2G11350, AT2G11380, AT2G11410, AT2G11440, AT2G11480, AT2G11670, AT2G11800, AT2G11851, AT2G11870,
AT2G11910, AT2G11950, AT2G11970, AT2G11983, AT2G12340, AT2G12400, AT2G12407, AT2G12408, AT2G12410, AT2G12430, AT2G12462, AT2G12470, AT2G12646, AT2G12650, AT2G12730, AT2G12900, AT2G12910, AT2G12920, AT2G12930, AT2G12945, AT2G12950, AT2G13080, AT2G13125, AT2G13272, AT2G13350,
AT2G13440, AT2G13460, AT2G13580, AT2G13590, AT2G13690, AT2G13706, AT2G13750, AT2G13900, AT2G13970, AT2G13975, AT2G13990, AT2G14020, AT2G14030, AT2G14060, AT2G14080, AT2G14090, AT2G14180, AT2G14190, AT2G14206, AT2G14220, AT2G14245, AT2G14290, AT2G14370, AT2G14378, AT2G14430,
AT2G14455, AT2G14460, AT2G14470, AT2G14520, AT2G14590, AT2G14605, AT2G14630, AT2G14640, AT2G14710, AT2G14760, AT2G14840, AT2G14940, AT2G15020, AT2G15100, AT2G15120, AT2G15240, AT2G15320, AT2G15325, AT2G15340, AT2G15360, AT2G15380, AT2G15500, AT2G15510, AT2G15580, AT2G15590,
AT2G15610, AT2G15630, AT2G15690, AT2G15695, AT2G15740, AT2G15780, AT2G15810, AT2G15840, AT2G15860, AT2G16140, AT2G16170, AT2G16190, AT2G16210, AT2G16220, AT2G16310, AT2G16340, AT2G16367, AT2G16405, AT2G16460, AT2G16490, AT2G16520, AT2G16540, AT2G16586, AT2G16592, AT2G16594,
AT2G16668, AT2G16670, AT2G16730, AT2G16760, AT2G16790, AT2G16860, AT2G16890, AT2G16900, AT2G16955, AT2G16980, AT2G16990, AT2G17000, AT2G17010, AT2G17043, AT2G17050, AT2G17060, AT2G17064, AT2G17115, AT2G17150, AT2G17160, AT2G17280, AT2G17305, AT2G17320, AT2G17490, AT2G17500,
AT2G17540, AT2G17670, AT2G17695, AT2G17710, AT2G17723, AT2G17740, AT2G17760, AT2G17860, AT2G17920, AT2G17930, AT2G17940, AT2G17960, AT2G18162, AT2G18190, AT2G18193, AT2G18196, AT2G18240, AT2G18320, AT2G18323, AT2G18340, AT2G18360, AT2G18370, AT2G18480, AT2G18520, AT2G18560,
AT2G18570, AT2G18620, AT2G18670, AT2G18735, AT2G18820, AT2G18830, AT2G18840, AT2G18850, AT2G18860, AT2G18876, AT2G18900, AT2G18980, AT2G19120, AT2G19150, AT2G19180, AT2G19200, AT2G19210, AT2G19220, AT2G19340, AT2G19385, AT2G19400, AT2G19410, AT2G19420, AT2G19540, AT2G19610
